GR-ST
Homo sapiens, Harmonizome dataset Sanger Dependency Map Cancer Cell Line Proteomics

cell line derived from B-Lymphoblastic Leukemia Tumour (Cell Model Passports, SIDM01259)

Link: https://cellmodelpassports.sanger.ac.uk/passports/SIDM01259
Set type: cell line
Association: gene-cell line associations by differential expression of genes across cell lines
Measurement: protein expression by mass spectrometry

Higher abundance (97):
- ZC3H13 (zinc finger CCCH-type containing 13)
- MTMR6 (myotubularin related protein 6)
- PECR (peroxisomal trans-2-enoyl-CoA reductase)
- GTF2F2 (general transcription factor IIF subunit 2)
- ATG3 (autophagy related 3)
- POLR2C (RNA polymerase II subunit C)
- MCL1 (MCL1 apoptosis regulator, BCL2 family member)
- SKA3 (spindle and kinetochore associated complex subunit 3)
- MAP1A (microtubule associated protein 1A)
- FSAF1 (40S small subunit processome assembly factor 1)
- SSNA1 (SS nuclear autoantigen 1)
- BCR (BCR activator of RhoGEF and GTPase)
- CDCA5 (cell division cycle associated 5)
- ABHD14B (abhydrolase domain containing 14B)
- UHRF1 (ubiquitin like with PHD and ring finger domains 1)
- CHRAC1 (chromatin accessibility complex subunit 1)
- HSP90AB3P (heat shock protein 90 alpha family class B member 3, pseudogene)
- RBM8A (RNA binding motif protein 8A)
- SELENBP1 (selenium binding protein 1)
- AIMP1 (aminoacyl tRNA synthetase complex interacting multifunctional protein 1)
- CCNA2 (cyclin A2)
- UFM1 (ubiquitin fold modifier 1)
- PPIL3 (peptidylprolyl isomerase like 3)
- POMP (proteasome maturation protein)
- LUC7L2 (LUC7 like 2, pre-mRNA splicing factor)
- SLBP (stem-loop histone mRNA binding protein)
- PSMG2 (proteasome assembly chaperone 2)
- UBE2T (ubiquitin conjugating enzyme E2 T)
- NES (nestin)
- SUPT5H (SPT5 homolog, DSIF elongation factor subunit)
- INPP5F (inositol polyphosphate-5-phosphatase F)
- CRIP1 (cysteine rich protein 1)
- ALG5 (ALG5 dolichyl-phosphate beta-glucosyltransferase)
- SCO2 (synthesis of cytochrome C oxidase 2)
- SUPT4H1 (SPT4 homolog, DSIF elongation factor subunit)
- SF3B5 (splicing factor 3b subunit 5)
- CDV3 (CDV3 homolog)
- HYPK (huntingtin interacting protein K)
- GEMIN8 (gem nuclear organelle associated protein 8)
- LSM3 (LSM3 homolog, U6 small nuclear RNA and mRNA degradation associated)
- ERI1 (exoribonuclease 1)
- RTF1 (RTF1 homolog, Paf1/RNA polymerase II complex component)
- GLRX5 (glutaredoxin 5)
- PKIG (cAMP-dependent protein kinase inhibitor gamma)
- PINX1 (PIN2 (TERF1) interacting telomerase inhibitor 1)
- NAA30 (N-alpha-acetyltransferase 30, NatC catalytic subunit)
- CCNB2 (cyclin B2)
- TSSC4 (tumor suppressing subtransferable candidate 4)
- MFN2 (mitofusin 2)
- AHSA1 (activator of HSP90 ATPase activity 1)
- PQBP1 (polyglutamine binding protein 1)
- LSM4 (LSM4 homolog, U6 small nuclear RNA and mRNA degradation associated)
- BCL2L11 (BCL2 like 11)
- BOD1L1 (biorientation of chromosomes in cell division 1 like 1)
- GLRX (glutaredoxin)
- APOB (apolipoprotein B)
- DIS3 (DIS3 exosome endoribonuclease and 3'-5' exoribonuclease)
- PPP2R5C (protein phosphatase 2 regulatory subunit B'gamma)
- MRFAP1 (Morf4 family associated protein 1)
- RABIF (RAB interacting factor)
- TRPC3 (transient receptor potential cation channel subfamily C member 3)
- DNAJC2 (DnaJ heat shock protein family (Hsp40) member C2)
- POLR1D (RNA polymerase I and III subunit D)
- DEPDC1B (DEP domain containing 1B)
- GPKOW (G-patch domain and KOW motifs)
- PLS3 (plastin 3)
- UBR7 (ubiquitin protein ligase E3 component n-recognin 7)
- SNW1 (SNW domain containing 1)
- HMGB1 (high mobility group box 1)
- POLR3A (RNA polymerase III subunit A)
- XPNPEP3 (X-prolyl aminopeptidase 3)
- DYNLL1 (dynein light chain LC8-type 1)
- NGLY1 (N-glycanase 1)
- THOP1 (thimet oligopeptidase 1)
- GEMIN6 (gem nuclear organelle associated protein 6)
- LTN1 (listerin E3 ubiquitin protein ligase 1)
- DUT (deoxyuridine triphosphatase)
- RBPMS2 (RNA binding protein, mRNA processing factor 2)
- PPP4C (protein phosphatase 4 catalytic subunit)
- FOXP1 (forkhead box P1)
- KLF16 (KLF transcription factor 16)
- KIF11 (kinesin family member 11)
- RNF181 (ring finger protein 181)
- FAIM (Fas apoptotic inhibitory molecule)
- CXorf38 (chromosome X open reading frame 38)
- WDR54 (WD repeat domain 54)
- COPD2
- RBBP7 (RB binding protein 7, chromatin remodeling factor)
- POLR2I (RNA polymerase II subunit I)
- TPT1 (tumor protein, translationally-controlled 1)
- ELF1 (E74 like ETS transcription factor 1)
- SMNDC1 (survival motor neuron domain containing 1)
- PPIH (peptidylprolyl isomerase H)
- RANGRF (RAN guanine nucleotide release factor)
- GDAP1 (ganglioside induced differentiation associated protein 1)
- NR2C2AP (nuclear receptor 2C2 associated protein)
- GINS4 (GINS complex subunit 4)

Lower abundance (98):
- ACAD9 (acyl-CoA dehydrogenase family member 9)
- ACSL4 (acyl-CoA synthetase long chain family member 4)
- AGK (acylglycerol kinase)
- ALB (albumin)
- ALG1 (ALG1 chitobiosyldiphosphodolichol beta-mannosyltransferase)
- ANXA1 (annexin A1)
- ATF4 (activating transcription factor 4)
- ATP1B1 (ATPase Na+/K+ transporting subunit beta 1)
- ATP2B1 (ATPase plasma membrane Ca2+ transporting 1)
- BCAP31 (B cell receptor associated protein 31)
- C12orf57 (chromosome 12 open reading frame 57)
- C1orf116 (chromosome 1 open reading frame 116)
- C2CD2 (C2 calcium dependent domain containing 2)
- CCDC47 (coiled-coil domain containing 47)
- CCDC88A (coiled-coil and HOOK domain protein 88A)
- CDC27 (cell division cycle 27)
- CDCA7L (cell division cycle associated 7 like)
- CDK5RAP3 (CDK5 regulatory subunit associated protein 3)
- CLPB (ClpB family mitochondrial disaggregase)
- COA3 (cytochrome c oxidase assembly factor 3)
- CORO1B (coronin 1B)
- CPD (carboxypeptidase D)
- CTNNB1 (catenin beta 1)
- CTTN (cortactin)
- DCTN5 (dynactin subunit 5)
- DIS3L2 (DIS3 like 3'-5' exoribonuclease 2)
- DNAJC10 (DnaJ heat shock protein family (Hsp40) member C10)
- DNAJC13 (DnaJ heat shock protein family (Hsp40) member C13)
- DPM1 (dolichyl-phosphate mannosyltransferase subunit 1, catalytic)
- ECHDC2 (enoyl-CoA hydratase domain containing 2)
- ECSIT (ECSIT signaling integrator)
- EPHX1 (epoxide hydrolase 1)
- ERLIN2 (ER lipid raft associated 2)
- ESYT1 (extended synaptotagmin 1)
- EXOC4 (exocyst complex component 4)
- GANAB (glucosidase II alpha subunit)
- GLB1 (galactosidase beta 1)
- GLYR1 (glyoxylate reductase 1 homolog)
- GOLGA7 (golgin A7)
- HEBP1 (heme binding protein 1)
- HLA-C (major histocompatibility complex, class I, C)
- INTS4 (integrator complex subunit 4)
- ITGB1 (integrin subunit beta 1)
- KDM5B (lysine demethylase 5B)
- KIAA1671 (KIAA1671)
- KMT2A (lysine methyltransferase 2A)
- LDLR (low density lipoprotein receptor)
- LIMA1 (LIM domain and actin binding 1)
- LOC105369971
- MCM3AP (minichromosome maintenance complex component 3 associated protein)
- MCU (mitochondrial calcium uniporter)
- MKLN1 (muskelin 1)
- MRPL16 (mitochondrial ribosomal protein L16)
- MRPL2 (mitochondrial ribosomal protein L2)
- MRPL30 (mitochondrial ribosomal protein L30)
- MRPL32 (mitochondrial ribosomal protein L32)
- MRPL34 (mitochondrial ribosomal protein L34)
- MRPL37 (mitochondrial ribosomal protein L37)
- MRPL49 (mitochondrial ribosomal protein L49)
- MRPL55 (mitochondrial ribosomal protein L55)
- MRPS10 (mitochondrial ribosomal protein S10)
- MRPS21 (mitochondrial ribosomal protein S21)
- MRPS30 (mitochondrial ribosomal protein S30)
- MTO1 (mitochondrial tRNA translation optimization 1)
- NDUFAF7 (NADH:ubiquinone oxidoreductase complex assembly factor 7)
- NHLRC2 (NHL repeat containing 2)
- OAS3 (2'-5'-oligoadenylate synthetase 3)
- PI4K2A (phosphatidylinositol 4-kinase type 2 alpha)
- POU2AF1 (POU class 2 homeobox associating factor 1)
- PTDSS2 (phosphatidylserine synthase 2)
- QSOX2 (quiescin sulfhydryl oxidase 2)
- RAB5B (RAB5B, member RAS oncogene family)
- RTN4 (reticulon 4)
- SAMHD1 (SAM and HD domain containing deoxynucleoside triphosphate triphosphohydrolase 1)
- SCUBE1 (signal peptide, CUB domain and EGF like domain containing 1)
- SLC16A1 (solute carrier family 16 member 1)
- SLC25A12 (solute carrier family 25 member 12)
- SLC25A29 (solute carrier family 25 member 29)
- SLC35F6 (solute carrier family 35 member F6)
- SLK (STE20 like kinase)
- SMARCD3 (SWI/SNF related BAF chromatin remodeling complex subunit D3)
- SPINT1 (serine peptidase inhibitor, Kunitz type 1)
- SPTLC1 (serine palmitoyltransferase long chain base subunit 1)
- STX10 (syntaxin 10)
- SUCLA2 (succinate-CoA ligase ADP-forming subunit beta)
- SUOX (sulfite oxidase)
- TFB1M (transcription factor B1, mitochondrial)
- TM9SF4 (transmembrane 9 superfamily member 4)
- TMEM192 (transmembrane protein 192)
- TOMM7 (translocase of outer mitochondrial membrane 7)
- TOR1AIP2 (torsin 1A interacting protein 2)
- UGGT1 (UDP-glucose glycoprotein glucosyltransferase 1)
- UTP23 (UTP23 small subunit processome component)
- VPS53 (VPS53 subunit of GARP complex)
- WDR33 (WD repeat domain 33)
- YIPF4 (Yip1 domain family member 4)
- ZNF638 (zinc finger protein 638)
- ZNF768 (zinc finger protein 768)
